Compounds and their targets, Probes & Drugs
Organism: Homo sapiens

ML346 Analog: PPO2 (biochemical pActivity 4.15)
DIHYDROKAEMPFEROL: PPO2 (biochemical pActivity 4.26); XDH (biochemical pActivity 4.03)
Thioisonicotinamide: PPO2 (biochemical pActivity 4.36)
FURFURAL: PPO2 (biochemical pActivity 4.37)
Triolein: PPO2 (biochemical pActivity 4.52)
NICOTINALDEHYDE: PPO2 (biochemical pActivity 4.55); PNC1 (biochemical pActivity 5.85)
PD181735: PPO2 (biochemical pActivity 4.64)
PD181764: PPO2 (biochemical pActivity 4.69)
PD178926: PPO2 (biochemical pActivity 4.71)
Resveratroloside: PPO2 (biochemical pActivity 4.72)
PD182388: PPO2 (biochemical pActivity 4.73)
PD174700: PPO2 (biochemical pActivity 4.77)
PD181836: PPO2 (biochemical pActivity 4.77)
PD186748: PPO2 (biochemical pActivity 4.77)
PD181398: PPO2 (biochemical pActivity 4.8)
KAZINOL S: PPO2 (biochemical pActivity 4.81)
FURAN-3-CARBALDEHYDE: PPO2 (biochemical pActivity 4.82)
SILICRISTIN: PPO2 (biochemical pActivity 4.82); SLC16A2 (cellular pActivity 6.96)
PD021265: PPO2 (biochemical pActivity 4.84)
Urease Inhibitor 07: PPO2 (biochemical pActivity 4.85); CYP73A16 (biochemical pActivity 4.82)
MHY-1685: PPO2 (biochemical pActivity 4.85); METAP1 (biochemical pActivity 5.0)
PD181790: PPO2 (biochemical pActivity 4.88)
KAZINOL C: PPO2 (biochemical pActivity 4.88)
Kojic acid-phenylalanine amide: PPO2 (biochemical pActivity 4.89)
PD179010: PPO2 (biochemical pActivity 4.94)
PD186749: PPO2 (biochemical pActivity 4.96)
PD174698: PPO2 (biochemical pActivity 5.01)
PD126604: PPO2 (biochemical pActivity 5.03)
Trilinolein: PPO2 (biochemical pActivity 5.08)
ISOSILYBIN B: PPO2 (biochemical pActivity 5.12)
Thionicotinamide: PPO2 (biochemical pActivity 5.12)
PD182490: PPO2 (biochemical pActivity 5.17)
SILIDIANIN: PPO2 (biochemical pActivity 5.2)
PD178935: PPO2 (biochemical pActivity 5.2)
PD174704: PPO2 (biochemical pActivity 5.21)
PD182048: PPO2 (biochemical pActivity 5.24)
PD182491: PPO2 (biochemical pActivity 5.28)
PD180140: PPO2 (biochemical pActivity 5.28); TYR (biochemical pActivity 5.8; cellular pActivity 6.52)
ISOSILYBIN A: PPO2 (biochemical pActivity 5.3)
PD182435: PPO2 (biochemical pActivity 5.36)
